# regulation of circadian rhythm

Organism: Danio rerio
Source: Gene Ontology annotations
Aspect: biological process
Evidence codes: IBA biological aspect of ancestor; IEA electronic annotation; IMP mutant phenotype; ISS sequence or structural similarity

Any process that modulates the frequency, rate or extent of a circadian rhythm. A circadian rhythm is a biological process in an organism that recurs with a regularity of approximately 24 hours.

Genes annotated directly (9):
- fbxw7 (F-box and WD repeat domain containing 7): involved in, IEA
- nptx2b (neuronal pentraxin IIb): acts upstream of or within, IMP PMID:20920793
- per2 (period circadian clock 2): acts upstream of or within, IMP PMID:34539343
- pspc1 (paraspeckle component 1): involved in, ISS
- hdac3 (histone deacetylase 3): involved in, ISS
- siah2l (seven in absentia homolog 2 (Drosophila)-like): involved in, ISS
- scn1lab (sodium channel, voltage-gated, type I like, alpha b): acts upstream of or within, IMP PMID:28812061
- per1b (period circadian clock 1b): acts upstream of or within, IMP PMID:25673850
- fbxl3l (F-box and leucine-rich repeat protein 3, like): involved in, IEA

Genes annotated directly: involved in, IBA (5):
- csnk1da (casein kinase 1, delta a)
- csnk1db (casein kinase 1, delta b)
- opn4.1 (opsin 4.1)
- opn4a (opsin 4a (melanopsin))
- ppp1cc (protein phosphatase 1, catalytic subunit, gamma isozyme)

Further genes annotated to more specific terms (17):
- cipcb (CLOCK interacting pacemaker b)
- cry3b (cryptochrome circadian regulator 3b)
- nr1d1 (nuclear receptor subfamily 1, group d, member 1)
- cry1a (cryptochrome circadian regulator 1a)
- si:ch1073-390k14.1 (si:ch1073-390k14.1)
- pitpnc1a (phosphatidylinositol transfer protein cytoplasmic 1a)
- si:ch211-132b12.7 (si:ch211-132b12.7)
- cry3a (cryptochrome circadian regulator 3a)
- opn4xb (opsin 4xb)
- parp1 (poly (ADP-ribose) polymerase 1)
- npy (neuropeptide Y)
- per1a (period circadian clock 1a)
- cipca (CLOCK interacting pacemaker a)
- ezh2 (enhancer of zeste 2 polycomb repressive complex 2 subunit)
- ints1 (integrator complex subunit 1)
- dhx30 (DExH-box helicase 30)
- tgfa (transforming growth factor, alpha)

Identifier: GO:0042752
Parent terms: is a regulation of biological process
Regulates: regulates circadian rhythm
Child terms with annotated genes: entrainment of circadian clock (7); regulation of circadian sleep/wake cycle (5); positive regulation of circadian rhythm (3); negative regulation of circadian rhythm (3); regulation of locomotor rhythm (5)
